Compound: trimipramine
Species: Homo sapiens
Database: DSigDB
Evidence: PubChem bioassay activity

Targets (2):
- CBX1 (chromobox 1): Potency 28.1838 uM
- DRD1 (dopamine receptor D1): Potency 1.4125 uM
